Organism: Mus musculus
Source: miEAA, GO Annotations indirect mature

microRNAs (2):
mmu-miR-150-5p, mmu-miR-155-5p

microRNA set: negative regulation of hematopoietic progenitor cell differentiation (GO:1901533)
